Structure: ABplpapppa
Species: Caenorhabditis elegans
Database: WormBase anatomy annotations
Description: embryonic cell
Identifier: WBbt:0006225
Parent terms: is a embryonic cell

Genes expressed here (10):
- egl-18 (Putative transcription factor egl-18): WBPaper00004833
- elt-6 (Transcription factor elt-6): WBPaper00004833
- hcp-3 (Histone H3-like centromeric protein hcp-3): enriched, WBPaper00061340 | uncertain, WBPaper00005281
- myrf-2 (Myelin regulatory factor homolog 2, N-terminal): WBPaper00040986 | enriched, WBPaper00061340
- nhr-2 (Nuclear hormone receptor family member nhr-2): uncertain, WBPaper00002779
- nhr-23 (Nuclear hormone receptor family member nhr-23): WBPaper00040986
- nhr-67 (Nuclear hormone receptor family member nhr-67): WBPaper00040986
- pal-1 (Homeobox protein pal-1): WBPaper00040986; WBPaper00004499 | enriched, WBPaper00061340
- pha-4 (Defective pharyngeal development protein 4): WBPaper00040986 | enriched, WBPaper00061340
- ten-1 (EGF-like domain-containing protein;Teneurin-1;Tox-GHH domain-containing protein): WBPaper00025239

Genes expressed here: enriched, WBPaper00061340 (296):
2L52.1, abhd-14, act-1, apx-1, arch-1, ascc-1, atf-6, atg-16.2, B0303.7, bath-9, bli-2, bre-2, btb-8, C05A9.2, C05B5.4, C06B8.7, C06E7.4, C08D8.7, C08H9.16, C09G4.4, C17F4.11, C18A3.7, C34B7.1, C34H4.5, C45G7.13,
C45G9.6, C47B2.2, C54G4.9, cab-1, cacn-1, cdk-12, cec-10, ced-8, ceh-1, ces-2, cest-17, cgef-1, clec-258, cog-1, cogc-3, col-99, crb-1, csa-1, ctf-18, cut-1, cutl-10, cutl-16, cutl-25, cutl-9, cya-1,
cyb-1, cyk-1, D1014.4, ddl-1, dex-1, dhps-1, dhs-27, die-1, dis-3, dna-2, dot-1.1, drh-3, E01B7.2, eat-2, efn-4, egl-38, ekl-6, epg-2, eri-7, exc-6, F07E5.12, F07F6.8, F15D3.9, F17A9.4, F19B10.11,
F21D5.6, F22F4.5, F23C8.14, F23F1.10, F23H11.4, F25G6.1, F26E4.7, F28B4.4, F35G12.5, F36H5.13, F36H5.4, F36H5.8, F38A1.15, F39F10.4, F40G9.15, F40G9.6, F43G6.4, F47E1.4, F49C5.9, F56A8.9, F57G12.1, F57G9.3, F59E12.1, fbxb-101, fbxb-90,
fbxc-25, fbxc-34, fbxc-36, fdgt-2, fkb-7, fkh-7, gip-1, gipc-2, glit-1, gpa-8, gpa-9, grl-21, gtnt-40, gtnt-49, gtnt-50, H01M10.1, H04M03.3, ham-2, hil-2, hil-3, his-24, his-60, hmg-1.2, hpl-2, hrpa-1,
ify-1, igcm-3, inft-2, inx-2, inx-3, irk-1, K01A2.5, K02F3.2, K06A1.2, K08B12.3, K10B4.3, K11G12.6, kin-18, klp-12, klp-19, knl-2, lact-5, lgc-27, lgc-9, lin-26, lin-3, lipl-7, lit-1, M110.10, math-28,
mbk-2, mboa-3, met-2, mfsd-10, mig-14, mig-5, mob-2, mog-4, nep-16, nex-2, nhr-25, nhr-35, nhr-44, nmrk-1, nrfl-1, nsph-3.2, nsun-4, nth-1, nuaf-1, nurf-1, oma-2, orc-5, par-3, pash-1, pbs-1,
pdxk-1, perm-2, pgap-2, pif-1, pigt-1, pkc-3, plx-2, polk-1, pph-4.2, pqn-89, prdx-2, ptrg-1, pygo-1, R04E5.9, R11.4, rabn-5, rabr-1, ral-1, ran-2, rap-1, rec-1, rgl-1, rrf-3, rsp-5, set-15,
set-23, set-25, sex-1, shn-1, shw-1, skr-21, smg-9, spdl-1, sph-1, sptl-1, sptl-3, sra-33, srbc-65, srfb-1, sto-1, str-12, sup-26, supr-1, sut-6, sym-2, sys-1, T01G1.4, T02E9.5, T04F8.8, T07A5.7,
T11B7.1, T12G3.4, T16A1.10, T16G12.4, T16H12.2, T23F6.3, T24G10.2, T25B9.8, T28B8.1, T28C6.11, T28D9.1, taf-7.2, tag-52, tba-8, tbc-14, tebp-2, tgn-38, thoc-7, top-2, tres-1, tsp-13, tsp-9, ttll-4, txbp-3, unc-6,
unc-84, vab-23, W06D4.3, wdfy-2, Y105C5A.10, Y116F11B.8, Y15E3A.5, Y17G7B.23, Y17G7B.3, Y37A1A.4, Y39A1A.18, Y39A1A.20, Y43D4A.6, Y46G5A.7, Y46G5A.8, Y46H3C.5, Y48G8AL.13, Y49E10.21, Y51A2D.21, Y51H4A.1, Y54F10AM.6, Y55D9A.2, Y65A5A.1, Y65A5A.2, Y66D12A.8,
Y69A2AR.32, Y73B6BL.22, Y76A2B.4, Y7A5A.3, Y82E9BL.18, Y82E9BR.1, Y82E9BR.17, Y95D11A.1, ZC328.3, zeel-1, zipt-1, ZK1127.13, ZK512.1, ZK688.4, ZK688.9, ZK899.2, ZK899.3, ZK930.2, ZK930.6, znf-622, ztf-29
